Gene set: PMC8348813-13046 2021 2049 MOESM1 ESM.docx-3-4-Fold Up-Regulated Genes In Resistant Cell Lines
Species: Homo sapiens
Database: Enrichr library Rummagene signatures
Study: PMC8348813
Set type: gene sets mined from supplementary tables of open-access papers
Resource: https://rummagene.com/

Labelled up (27):
ACKR3, AK4, AK4P3, ARMCX1, CPE, DNAJA4, FOS, GRAMD2B, HLA-DMA, LNX1, MCOLN3, NDNF, NDRG1, NLRC5, NMNAT2, PLPP3, PPARGC1A, PRSS21, SATB1, ST3GAL6, TAPBPL, TLE2, TMCC3, TMTC1, TNFRSF21,
TNFSF10, UST
